Organism: Xenopus laevis
Source: Alliance of Genome Resources disease annotations
Evidence codes: IEA electronic annotation

Associated genes (2):
- notch3.S (notch 3 S homeolog): implicated via orthology, IEA based on NOTCH3 (Hsa)
- notch3.L (notch 3 L homeolog): implicated via orthology, IEA based on NOTCH3 (Hsa)

Disease: lateral meningocele syndrome
A syndrome characterized by facial anomalies, hyperextensibility, hypotonia, and meningocele-related neurologic dysfunction that has material basis in heterozygous mutation in the NOTCH3 gene on chromosome 19p13.12.
Identifier: DOID:0111343
Synonyms: Lehman syndrome; LMNS; LMS
Parent terms: is a autosomal dominant disease; is a meningocele; is a syndrome; is a Multiple Abnormalities
